Organism: Homo sapiens
Source: DisGeNET, all sources
Class: Finding

Score 0.1 to 0.3 (37):
ASPA, BTD, LYST, FOXE3, HARS1, IMPG1, MC1R, MT-TS2, MYO5A, MYO7A, OCA2, PCYT1A, PITX2, RAB27A, PRPH2, TYR, TYRP1, USH2A, CLRN1, BEST1, USH1C, CIB2, ARSG, AMACR, WHRN,
IMPG2, SLC45A2, CDH23, XYLT2, PCDH15, MLPH, SLC52A2, PDZD7, ADGRV1, CEP78, SLC52A3, USH1G

Disease: Pigmentary iris degeneration
UMLS: C0154920
